# Fluid intelligence test pt7 5001

Organism: Homo sapiens
Source: Enrichr library UK Biobank GWAS v1
Set type: genes mapped to variants associated with a trait
Resource: https://www.ukbiobank.ac.uk/tag/gwas/

Genes (9):
ADAMTS2, SPANXN1, ZNF804B, PCDH15, MID1IP1, SERPINB8, CRK, IFI44, UVRAG
